# Myofibroblasts

Organism: Homo sapiens
Source: miEAA, miRWalk Organs mature

microRNAs (1):
hsa-miR-146a-5p
